# citrate synthase activity

Organism: Drosophila melanogaster
Source: Gene Ontology annotations
Aspect: molecular function
Evidence codes: IBA biological aspect of ancestor; IDA direct assay; IEA electronic annotation; ISS sequence or structural similarity

Catalysis of the reaction: acetyl-CoA + H2O + oxaloacetate = citrate + CoA.

Genes annotated directly (2):
- CG14740 (uncharacterized protein): enables, IEA; ISS; IBA
- kdn (knockdown): enables, IDA PMID:1651203; IEA; IBA

Identifier: GO:0036440
Synonyms: citrate (Re)-synthase activity; citrate (Si)-synthase activity
Parent terms: is a acyltransferase activity, acyl groups converted into alkyl on transfer
